BL6564 (BTF3)
Homo sapiens, Harmonizome dataset NURSA Protein Complexes

Set type: protein complex
Association: protein-protein complex associations by identification of protein in complex recovered using IP-MS
Measurement: protein complex by immuno-precipitation followed by mass spectrometry

Genes (64):
MAP4K4, RUVBL2, TPR, CLTC, ITIH3, LOC728317, OGDH, EEF1A2, TUBB2A, DLD, HSPA5, XPO4, TUBA1C, BTF3, FLNA, DLST, HSPA6, NACA, RFC2, NACA2, SNRPA1, SF3B3, LYZ, ITIH2, TUBA3E,
PCF11, PDHX, GTF2I, KCNAB2, DBT, MOV10L1, HUWE1, RPL11, PKD1, PCMT1, TUBB, SLC27A2, DARS1, RAB38, DCD, SNRPD3, EEF1B2, HSD17B4, HNRNPU, JAM3, CPD, RPS14, EEF1G, TARDBP, DNHD1,
ARHGEF1, JUP, NACAD, ATP8B2, DSG1, JAKMIP2, UGP2, NUMA1, SPTAN1, DLAT, TUBB4B, QKI, TOP2A, DDB1
